Thex_372, allen brain
Homo sapiens, Human Reference Atlas ASCT+B tables

Located in: brain
Organ: allen brain
References: Siletti, Kimberly et al. 2022. "Transcriptomic diversity of cell types across the adult human brain." bioRxiv. https://doi.org/10.1101/2022.10.12.511898; https://doi.org/10.1101/2022.10.12.511898

Gene markers (4):
- FAM9B (family with sequence similarity 9 member B)
- PTH2R (parathyroid hormone 2 receptor)
- RNF220 (ring finger protein 220)
- TCF7L2 (transcription factor 7 like 2)
